PMC8627512-41419 2021 4405 MOESM2 ESM.xlsx-UP MLK4KD T8 Vs MLK4KD t0-Gene Names
Homo sapiens, Enrichr library Rummagene signatures

Study: PMC8627512
Set type: gene sets mined from supplementary tables of open-access papers
Resource: https://rummagene.com/

Labelled up (59):
ABCF3 ADAMTS12 ADD3 AHNAK ANK3 ANLN ASH1L CAD CASP8AP2 CAVIN1 CBX3 CD44 CHAMP1 CLIC4 CTTN EML4 FNBP4 HEATR5B HMGA1 HSPB1 IL18 LZTS3 MAP3K2 MAP3K21 MAP7D1
MCM3AP MDC1 NELFE NUCKS1 NUMA1 PHLDB1 PI4KB PLEKHG3 PRKRA PRRC2A PSMD4 PTPN2 RAB11FIP1 RAD51AP1 RALGPS2 RPL12 RSF1 SETD1A SP100 SPAG1 SPECC1L SRRM2 SRSF6 TAF15 TOP2B
TP53BP1 TRIM28 TRIP11 UNG VPS13A VPS50 XPC ZC3H4 ZZZ3
